Structure: respiratory bronchiole
Species: Mus musculus
Database: Alliance of Genome Resources curated wild-type expression
Identifier: EMAPA:35729
Parent terms: is a bronchiole
Child terms with annotated genes: respiratory bronchiole epithelium (8)
Aspect: anatomical structure

Genes expressed here (1):
- Trpv4 (transient receptor potential cation channel, subfamily V, member 4): (TS24, immunohistochemistry) PMID:26006045

Further genes annotated to more specific terms (8):
- Lmo4 (LIM domain only 4)
- Hmgn2 (high mobility group nucleosomal binding domain 2)
- Runx1 (runt related transcription factor 1)
- Cep164 (centrosomal protein 164)
- Icam1 (intercellular adhesion molecule 1)
- Limk2 (LIM domain kinase 2)
- Lpl (lipoprotein lipase)
- Apoc2 (apolipoprotein C2)
